Organism: Homo sapiens
Source: Gene Ontology annotations
Aspect: cellular component
Evidence codes: NAS non-traceable author statement; TAS traceable author statement

Genes annotated directly (1):
- COL12A1: part of, NAS PMID:1427837; TAS PMID:3476925

GO term: collagen type XII trimer
A collagen homotrimer of alpha1(XII) chains; type XII collagen triple helices may link sheet-forming or fibrillar collagens to other structures.
Identifier: GO:0005595
Parent terms: is a FACIT collagen trimer
